# hsa-miR-1263

Organism: Homo sapiens
Source: Enrichr library TargetScan microRNA 2017
Set type: predicted targets of a microRNA
Resource: http://www.targetscan.org/

Genes (1400):
A1CF, ABCC1, ABCE1, ABCG2, ABL2, ABRA, ABTB3, ACBD5, ACIN1, ACKR4, ACOT8, ACOX1, ACSL6, ACTR8, ACVR1C, ADAM12, ADAM29, ADAMTS13, ADAMTS15, ADAMTS3, ADAMTS9, ADAMTSL5, ADARB1, ADAT2, ADCY1,
ADCY5, ADD1, ADGRA1, ADGRG1, ADH1B, ADIPOQ, ADIPOR1, ADO, ADRA1B, AFG2A, AGFG1, AGPAT3, AGTR2, AIF1L, AIRIM, AK3, AK9, AKIRIN1, AKT1S1, ALDH1A2, ALDH1L2, ALG10B, ALG13, ALG2, ALKAL1,
ALKBH8, ALPP, AMELY, AMER1, AMMECR1, AMMECR1L, AMOTL2, AMZ1, ANGPTL7, ANKFY1, ANKRD22, ANKRD54, ANKS1A, ANKS1B, ANO5, AP1B1, AP1M1, AP3M1, AP3M2, AP4E1, API5, APOL6, AQP10, AQP7, ARAP3,
ARFIP1, ARHGAP20, ARHGAP22, ARHGAP24, ARHGAP35, ARHGAP5, ARHGEF2, ARHGEF9, ARID1B, ARID2, ARIH2, ARL14EP, ARL17A, ARL8A, ARMC2, ARPC1B, ARPP21, ARRDC3, ARRDC5, ARSA, ASAP2, ASB1, ASB13, ASTN2, ATAD1,
ATAD2, ATAD2B, ATF6B, ATOSA, ATP10A, ATP2B3, ATP2B4, ATP8B1, ATP8B2, ATXN1, ATXN7L1, B3GLCT, B4GALNT2, B4GALT1, BACE1, BAGE2, BAGE3, BAGE4, BAGE5, BAHD1, BBS12, BCAT1, BCL7A, BCLAF1, BEX4,
BICD2, BID, BLTP3A, BMP6, BRIP1, BRWD1, BTBD18, BTBD7, BTN1A1, BTN3A1, BTN3A3, BTRC, C11orf87, C14orf119, C16orf82, C17orf58, C19orf12, C19orf25, C19orf44, C19orf48P, C1orf146, C20orf203, C21orf91, C22orf39, C2orf68,
C3orf70, C6, C8orf44-SGK3, C8orf82, CA5B, CAB39L, CABLES1, CABLES2, CACNA1H, CACNA2D4, CACNB4, CACNG8, CACYBP, CADPS, CAMLG, CAP2, CASP2, CASS4, CAV2, CAV3, CBX7, CC2D2B, CCAR2, CCBE1, CCDC144NL,
CCDC148, CCDC40, CCDC43, CCDC50, CCDC80, CCDC85A, CCDC88A, CCN2, CCND2, CCNE1, CCNE2, CCNJ, CCNT2, CCNY, CCT5, CD164, CD1B, CD1D, CD200R1, CD2AP, CD36, CD46, CD58, CDC14A, CDC37L1,
CDCP1, CDH13, CDH2, CDK2, CDK5R2, CDK6, CDNF, CDS1, CEBPG, CELF1, CEMIP2, CENPP, CEP126, CEP97, CERS3, CFAP161, CFAP299, CFLAR, CFTR, CHD7, CHRNB2, CHST14, CHST3, CHST6, CHST7,
CHSY3, CILK1, CLCN5, CLDN10, CLDN18, CLDN19, CLEC12B, CLEC7A, CLIP1, CLIP4, CLK3, CLLU1, CLN5, CLU, CLVS1, CNOT6L, CNOT7, CNR1, CNST, COG3, COL11A1, COL4A4, COL5A1, COL8A2, COL9A1,
COPB1, COPS7B, CORO2B, COX15, COX5A, CPAP, CPD, CPEB1, CREB5, CREBBP, CREBRF, CREBZF, CRISPLD2, CRTAP, CS, CSGALNACT2, CSMD2, CSRNP1, CSRNP2, CTC1, CTIF, CTSC, CUL2, CUL3, CXADR,
CXCL14, CYB5B, CYFIP2, CYP1B1, CYP4B1, CYTH3, DAPK2, DBT, DCAF1, DCAF10, DCAF8, DCDC2, DCLK1, DCTN4, DCTPP1, DCUN1D4, DDX10, DDX17, DDX52, DENND4C, DHRS12, DICER1, DIO2, DIP2B, DISC1,
DIXDC1, DLGAP4, DNAH8, DNAJA3, DNAJC11, DNAJC21, DNAJC5G, DOCK2, DOCK8, DOT1L, DR1, DRC8, DRD2, DUSP29, DUXA, DYNC1LI2, DYRK1A, DYRK1B, E2F2, E2F3, EAF1, EBF2, EDA2R, EDC3, EDNRA,
EFNA3, EFNA5, EFR3A, EGFL6, EHD1, EHF, EI24, EIF2S1, EIF4B, EIF4E, EIF4EBP2, EIF5, ELF4, ELP5, EME1, EML1, ENOSF1, ENPEP, ENPP2, ENTREP2, EOGT, EPB41L4B, EPCIP, EPHA10, EPM2AIP1,
ERI1, ERMN, ESYT2, ETV3, EVI2A, EVPLL, EXOC5, EXOC7, F2RL2, FAIM2, FAM114A1, FAM13C, FAM162A, FAM204A, FAM216A, FAM219B, FANCD2, FANCE, FAXC, FBN1, FBXL17, FBXL20, FBXL5, FBXO11, FBXO28,
FBXO32, FBXO38, FBXO40, FBXO41, FBXO44, FBXO46, FBXW11, FCRL2, FCRL4, FDX1, FEZ1, FGF12, FGFR1, FGFR2, FHDC1, FHIP2B, FKBP7, FKRP, FKTN, FLG2, FMNL3, FMR1, FOXK1, FOXK2, FOXP2,
FPR3, FREM2, FTH1, FUT9, FXN, FZD1, FZD3, FZD4, GABBR2, GABRA5, GABRP, GADL1, GALNT16, GALNT4, GARIN6, GAS7, GATC, GATM, GBE1, GBP1, GBP3, GBP5, GCC2, GCFC2, GCH1,
GDAP2, GDF6, GEN1, GFI1, GGACT, GIGYF2, GIPC1, GJA3, GLRA2, GNAL, GNG12, GNL3L, GNPDA1, GNRHR, GOLGA1, GOLM1, GOLPH3, GOPC, GOT2, GPAM, GPKOW, GPR107, GPR156, GPR180, GPR85,
GPRASP1, GPSM3, GRHL1, GRIK3, GRM5, GTF3C4, GTPBP10, GUCY2C, GXYLT1, GYS2, H2AZ2, HAS3, HBS1L, HCFC2, HDX, HECTD2, HECW2, HELB, HELZ2, HEMK2, HEPN1, HIC2, HIF1AN, HK1, HMGB3,
HMGXB3, HMGXB4, HNF4G, HNRNPA1, HNRNPA3, HNRNPAB, HNRNPDL, HNRNPU, HOOK1, HPSE2, HR, HS3ST5, HS6ST3, HSD17B12, HTR3E, HUNK, IFIT5, IFITM10, IFNAR1, IFT80, IGF1, IGF1R, IGHMBP2, IHO1, IKZF1,
IL12A, IL15, IL16, IL17A, IL17RA, IL18R1, IL1A, IL33R, IL36B, IL36RN, ILRUN, IMPG2, INSR, INSYN2A, INSYN2B, INTS10, INTS6, IPMK, IPO5, IQCE, IRAK3, IRGQ, ISCA2, ISOC1, ITGA2,
ITGAV, IYD, JADE1, JAK1, JAKMIP3, JCAD, KALRN, KANSL1L, KANSL3, KBTBD8, KCMF1, KCNA1, KCNH7, KCNIP3, KCNJ10, KCNK10, KCNK2, KCNN1, KCNS2, KCTD12, KCTD16, KDM7A, KDR, KHNYN, KIAA0040,
KIAA0319, KIAA0408, KIAA1143, KIAA1671, KIAA1755, KIF5B, KITLG, KL, KLF4, KLF5, KLHDC7A, KLHDC7B, KLHL29, KLHL32, KLHL4, KLHL42, KLRC1, KLRC2, KLRD1, KPNA4, KPNA5, KRTAP10-7, KRTAP3-1, KRTAP4-12, KSR2,
LAMC2, LAMP2, LARP4, LAT2, LDHA, LEFTY1, LENEP, LEPR, LGALSL, LGI2, LIMK1, LIN28B, LINC00598, LINC02860, LITAF, LMNA, LONRF2, LORICRIN, LPP, LRAT, LRATD2, LRBA, LRIG2, LRIT3, LRP8,
LRRC15, LRRC2, LRRC41, LRRC8C, LRRTM1, LRRTM2, LRRTM4, LRTM2, LUC7L3, LYPD1, LYPD6, LYST, M1AP, M6PR, MACF1, MAGI3, MAGT1, MAMDC2, MAN2A1, MAP2K1, MAP2K3, MAP3K13, MAP3K2, MAP4K3, MAP9,
MAPK10, MARCHF9, MAT2A, MBNL2, MBNL3, MBP, MCC, MCFD2, MCTS1, MDGA1, MDH1, MDM4, MECP2, MED13, MED31, MEGF10, MEGF6, MEGF9, MET, METTL6, MFAP3L, MFGE8, MFN1, MFN2, MGA,
MICAL3, MID1, MID2, MIER2, MIGA1, MIMS1, MINAR1, MKLN1, MLEC, MLH1, MLH3, MMACHC, MMD2, MME, MMGT1, MMP24, MOB1B, MOB3B, MON2, MPP3, MPZL1, MRAP2, MRO, MRPL30, MRPL35,
MSANTD2, MTCL3, MTDH, MTF2, MTHFD2, MTHFD2L, MTMR2, MTNAP1, MTRR, MTUS1, MUC15, MYB, MYCBP, MYO1H, MYO5A, MYO6, MYOCD, N4BP2, NAA15, NAA30, NAA38, NAA80, NAALADL1, NANP, NAP1L1,
NAP1L3, NCALD, NCEH1, NCOA1, NCOA7, NDFIP2, NDST1, NDUFC2, NEBL, NECAP1, NEFM, NEK7, NEUROD1, NEXMIF, NFAT5, NFATC1, NFYA, NHERF1, NHLRC2, NHS, NIPA2, NIPAL3, NKAPD1, NKIRAS1, NLRP1,
NOL3, NOTCH1, NOTCH3, NPHS1, NPLOC4, NR3C1, NSD1, NSD2, NSL1, NTRK2, NUBPL, NUF2, NUMBL, NUP50, NUP58, NUS1, NWD1, NYAP2, ODF2, ODF2L, OGDHL, OIP5, ONECUT2, OPCML, OR4N4,
OR51E2, OR7D2, ORC4, ORMDL1, OSTC, OTUD3, OXSR1, PABIR2, PABPC4L, PAFAH1B1, PAIP1, PBK, PCARE, PCDH17, PCDH20, PCDH9, PCDHB12, PCDHGA1, PCDHGA10, PCDHGA11, PCDHGA12, PCDHGA2, PCDHGA3, PCDHGA4, PCDHGA5,
PCDHGA6, PCDHGA7, PCDHGA8, PCDHGA9, PCDHGB1, PCDHGB2, PCDHGB3, PCDHGB4, PCDHGB5, PCDHGB6, PCDHGB7, PCDHGC3, PCDHGC4, PCDHGC5, PCLO, PCNP, PCNX3, PDCD11, PDE7B, PDE8B, PDGFD, PDGFRB, PDIA2, PDK3, PDLIM4,
PDXP, PEAR1, PECAM1, PELI2, PGM3, PHACTR4, PHC1, PHC3, PHF12, PHF6, PHIP, PHLDA1, PHLDA3, PHLDB1, PHLPP2, PIGK, PIGU, PIK3C2A, PIK3CD, PIK3R3, PKHD1L1, PLA2G15, PLA2G4E, PLA2R1, PLAGL1,
PLAT, PLCXD3, PLEKHA6, PLEKHB2, PLEKHG7, PLXNA2, PLXNA3, PLXNA4, PMPCA, PMPCB, PNMA8A, PNN, PNPLA4, PNPO, POC1B-GALNT4, POLE3, POLR1F, POLR2C, POLR2J, POLR2K, POP4, POTEM, POU2F1, PPDPFL, PPFIA4,
PPIE, PPIL3, PPIP5K2, PPM1E, PPM1K, PPME1, PPP1R12A, PPP1R2, PPP2R2C, PPP2R3A, PPP2R5C, PRDM10, PRH2, PRICKLE2, PRKAA2, PRKACB, PRKCD, PRMT6, PROM2, PRP4K, PRPH, PRRC2C, PRSS12, PSAPL1, PSEN1,
PSMD8, PSME4, PTAFR, PTAR1, PTCD2, PTGER2, PTGER4, PTGFRN, PTGS2, PTHLH, PTPN1, PTPRB, PTPRE, PTPRN2, PUSL1, QKI, QTRT2, RAB11A, RAB27B, RAB2A, RAB39B, RAB3B, RAB3GAP1, RAB5B, RAB9B,
RABEP1, RABGEF1, RAD18, RAG1, RAI14, RALGAPA2, RALY, RAP2B, RASD2, RASGRF1, RASGRP1, RASSF8, RAVER2, RAX, RBBP4, RBL1, RBM11, RBM3, RBM33, RBMX, RBMXL1, RCAN1, RCC2, RDH10, REEP2,
REEP4, RELCH, REST, RFX4, RGMA, RGMB, RGPD3, RGPD4, RGPD5, RGPD6, RGPD8, RGSL1, RICTOR, RIMOC1, RINL, RIPK1, RIPPLY1, RLIM, RMP64, RNF103, RNF111, RNF141, RNF169, RNF170, RNF180,
RNF182, RNF185, RNF187, RNF19A, RNF217, RNF38, RNMT, RO60, ROR1, RORA, RORB, RPA1, RPL10, RPL34, RPS23, RPS24, RPS6KA3, RPS6KA6, RRP15, RSAD2, RSL1D1, RTF1, RTKN2, RTL10, RTP1,
RUFY2, RUFY3, RUNX1, RUNX2, RUNX3, RYR3, S1PR2, SAA2, SAMD10, SAP18, SARM1, SASH1, SASH3, SBNO1, SC5D, SCAI, SCARB2, SCYL3, SEC14L1, SEC14L3, SEC22C, SEC24C, SELENOI, SEMA4F, SEMA6D,
SENP6, SERBP1, SERINC3, SERPINH1, SETBP1, SF3A1, SFPQ, SGK3, SGSM3, SGTB, SH2B3, SH2D1B, SH3BGRL2, SH3KBP1, SH3PXD2A, SH3RF3, SH3TC2, SHE, SHISA9, SHISAL1, SHQ1, SIAH3, SIPA1L3, SIRT5, SIX1,
SKA3, SKAP2, SKI, SKIDA1, SLC10A2, SLC17A6, SLC1A3, SLC20A2, SLC22A23, SLC22A3, SLC22A7, SLC23A1, SLC24A2, SLC24A4, SLC25A13, SLC25A21, SLC25A26, SLC25A36, SLC26A9, SLC2A1, SLC2A10, SLC30A6, SLC35A4, SLC35B4, SLC35D3,
SLC35F3, SLC38A1, SLC38A12, SLC38A2, SLC38A4, SLC39A10, SLC40A1, SLC41A1, SLC46A1, SLC46A3, SLC4A8, SLC52A3, SLC5A1, SLC5A3, SLC66A3, SLC7A11, SLC7A14, SLC7A6OS, SLC9A1, SLC9A8, SLFN13, SLK, SMAD2, SMAD5, SMAD7,
SMAP1, SMCHD1, SMCR8, SMIM12, SMNDC1, SNAI2, SNAP91, SNTB2, SNX13, SNX16, SNX9, SON, SORD, SORT1, SOS1, SOX6, SP1, SP100, SP8, SPATA12, SPATA13, SPATA31D3, SPATA31D4, SPCS3, SPECC1L,
SPIN4, SPINK13, SPN, SPOCK1, SPOPL, SPPL3, SPRN, SPSB1, SPSB4, SPTBN1, SPTY2D1, SRCIN1, SRI, SRPK1, SRRM3, SRSF1, SRSF12, SRSF3, SRSF6, SSR1, SSRP1, SSX2IP, ST7L, ST8SIA1, ST8SIA2,
ST8SIA3, ST8SIA4, STAC, STAMBP, STAU2, STEAP2, STEAP4, STK38L, STK39, STK4, STK40, STPG4, STRA6, STRBP, STRN, STUM, STX16, STX3, STXBP4, STXBP5L, STYX, SUB1, SUDS3, SUGP2, SUN1,
SUPT7L, SUSD5, SUV39H2, SV2B, SVEP1, SYNGR1, SYNJ2BP, SYNRG, SYP, SYT1, SYT11, SYT9, TACC1, TADA2B, TAF4B, TAF7L, TANC2, TASP1, TBC1D10C, TBC1D24, TBC1D30, TBC1D4, TBCD, TBXA2R, TC2N,
TCEA1, TCEAL8, TCHH, TCHP, TCTA, TDP2, TDRD6, TEAD1, TEKT3, TENM2, TENM4, TENT4A, TENT5C, TFCP2L1, TFEC, TGFB2, TGM2, THAP2, THAP3, THAP6, THAP8, THEMIS, THOC2, THY1, TIAL1,
TIMCC, TIMM13, TIMM29, TIPE1, TK2, TLCD4, TLCD5, TLE1, TLE3, TLL2, TLR4, TLX2, TM9SF1, TMCC3, TMED10, TMEM106C, TMEM121B, TMEM132E-DT, TMEM150A, TMEM167B, TMEM179B, TMEM185B, TMEM200A, TMEM209, TMEM212,
TMEM216, TMEM229B, TMEM236, TMEM237, TMEM245, TMEM254, TMEM41A, TMEM44, TMEM97, TMF1, TMOD2, TMX4, TNFAIP8, TNFRSF9, TNPO1, TNRC18, TOMM20, TOMM20L, TOX, TP53BP2, TPM3, TPPP3, TPRG1, TRAPPC6B, TRARG1,
TREML4, TRHDE, TRIB1, TRIM2, TRIM25, TRIM59, TRIM9, TRIOBP, TRMT10A, TRMT10B, TRMT6, TRPC4AP, TRUB1, TSHZ2, TSPAN13, TSPAN6, TTC14, TTC19, TTC9, TTYH2, TUBAL3, TWF1, TWSG1, TXLNA, TXLNG,
TXNDC16, UBAP2, UBE2D2, UBE2D4, UBE2G1, UBE2G2, UBE2K, UBE2QL1, UBP1, UBXN8, UCHL5, UCMA, UGT3A1, UHMK1, UHRF1, UMODL1, UMPS, UNC13A, UPF1, UQCRB, USF3, USH2A, USP13, USP36, USP45,
USP8, USP9Y, UVRAG, VAMP4, VANGL1, VAPA, VASH1, VASH2, VDR, VIPAS39, VIRMA, VPS13C, VPS26A, VSIG10, VSIG2, VWA3A, WASL, WDR17, WDR20, WDR25, WDR26, WDR41, WDR44, WDR6, WDR91,
WIPF1, WNT4, WWC2, WWOX, WWTR1, XRN1, YAF2, YAP1, YDJC, YES1, YPEL1, YRDC, ZBTB26, ZBTB33, ZBTB4, ZBTB43, ZC3H12C, ZCCHC10, ZCCHC2, ZDHHC15, ZDHHC16, ZDHHC2, ZDHHC21, ZEB2, ZFHX3,
ZFHX4, ZFTA, ZFY, ZIC1, ZIC5, ZMAT3, ZMYM2, ZNF114, ZNF148, ZNF197, ZNF212, ZNF217, ZNF23, ZNF264, ZNF268, ZNF280D, ZNF317, ZNF347, ZNF366, ZNF417, ZNF432, ZNF469, ZNF488, ZNF491, ZNF510,
ZNF512, ZNF518B, ZNF548, ZNF562, ZNF581, ZNF618, ZNF641, ZNF689, ZNF696, ZNF704, ZNF705A, ZNF705D, ZNF708, ZNF710, ZNF763, ZNF776, ZNF783, ZNF791, ZNF793, ZNF827, ZNF829, ZNF84, ZNFX1, ZNHIT6, ZNRF2
